Structure: embryonic/larval abdominal 1-2 intersegmental apodeme
Species: Drosophila melanogaster
Database: Alliance of Genome Resources curated wild-type expression
Description: Larval apodeme found at the boundary between segments A1 and A2 (Campos-Ortega and Hartenstein, 1997).
Identifier: FBbt:00001009
Parent terms: is a embryonic/larval A1-7 intersegmental apodeme

Genes expressed here (1):
- alien (alien): (embryonic stage, protein expression) PMID:8817453
